# E-box binding (GO:0070888)

Organism: Gallus gallus
Source: miEAA, GO Annotations indirect mature

microRNAs (2):
- gga-miR-199-5p
- gga-miR-23b-5p
